negative regulation of interleukin-1-mediated signaling pathway (GO:2000660)
Homo sapiens, miEAA, GO Annotations mature

microRNAs (2):
hsa-miR-21-3p, hsa-miR-27a-5p
